# increased vibrissae length

Organism: Mus musculus
Source: Mouse Genome Informatics, Mammalian Phenotype annotations of single-gene genotypes

longer average length of the stiff hairs that project from the face around the nose of most mammals, and which act as touch receptors

Genes whose perturbation gives this phenotype (1):
- Fgf5 (fibroblast growth factor 5): Fgf5<go>/Fgf5<go>

Identifier: MP:0001281
Synonyms: increased contour hair length; increased sinus hair length; increased touch hair length; increased whisker length
Parent terms: is a abnormal vibrissa morphology
